Organism: Caenorhabditis elegans
Source: WormBase anatomy annotations

Genes expressed here (1):
- mgl-1 (G-protein coupled receptors family 3 profile domain-containing protein;putative metabotropic glutamate receptor mgl-1): WBPaper00046658

Further genes annotated to more specific terms (1):
- snt-1 (C2 domain-containing protein;Synaptotagmin-1)

Structure: pharyngeal nerve
A set of three longitudinal nerves (I1L, NSML and M2L) running along the anterior/posterior axis within the pharynx, each lying within a narrow groove created between syncytial pairs of muscles. One nerve lies dorsally, in close apposition to the dorsal gland duct, while the other two nerves lie subventrally.
Identifier: WBbt:0005441
Parent terms: is a Anatomy; part of pharyngeal nervous system
Child terms with annotated genes: pharyngeal nerve process (1)
